GO term: mismatch repair
Species: Danio rerio
Database: Gene Ontology annotations
Description: A system for the correction of errors in which an incorrect base, which cannot form hydrogen bonds with the corresponding base in the parent strand, is incorporated into the daughter strand. The mismatch repair system promotes genomic fidelity by repairing base-base mismatches, insertion-deletion loops and heterologies generated during DNA replication and recombination.
Identifier: GO:0006298
Synonyms: MMR
Parent terms: is a DNA repair
Aspect: biological process
Evidence codes: IBA biological aspect of ancestor; IEA electronic annotation; ISS sequence or structural similarity

Genes annotated directly (5):
- mlh3 (mutL homolog 3 (E. coli)): involved in, IEA; IBA
- msh3 (mutS homolog 3 (E. coli)): involved in, IEA; IBA
- xpc (xeroderma pigmentosum, complementation group C): involved in, IBA
- exo1 (exonuclease 1): involved in, ISS; IBA
- pcna (proliferating cell nuclear antigen): involved in, IBA

Genes annotated directly: involved in, IEA (5):
pms2, pms1, msh5, mlh1, msh4
